Organism: Mus musculus
Source: Gene Ontology annotations
Aspect: biological process
Evidence codes: IEA electronic annotation; IMP mutant phenotype; ISO sequence orthology; ISS sequence or structural similarity

Genes annotated directly (6):
- Cdc42 (cell division cycle 42): involved in, IMP PMID:24792215
- Ppt1 (palmitoyl-protein thioesterase 1): involved in, ISS; ISO
- Actn4 (actinin alpha 4): involved in, IMP PMID:10954430
- Axl (AXL receptor tyrosine kinase): involved in, IEA; ISO
- Cln3 (CLN3 lysosomal/endosomal transmembrane protein, battenin): involved in, IMP PMID:24792215
- Ankfy1 (ankyrin repeat and FYVE domain containing 1): involved in, IEA; ISO

Further genes annotated to more specific terms (2):
Appl2, Appl1

GO term: positive regulation of pinocytosis
Any process that activates, maintains or increases the rate of pinocytosis. Pinocytosis is the process in which cells take in liquid material from their external environment; literally 'cell drinking'. Liquid is enclosed in vesicles, formed by invagination of the plasma membrane. These vesicles then move into the cell and pass their contents to endosomes.
Identifier: GO:0048549
Synonyms: up regulation of pinocytosis; up-regulation of pinocytosis; upregulation of pinocytosis
Parent terms: is a positive regulation of endocytosis; is a regulation of pinocytosis
Regulates: positively regulates pinocytosis
Child terms with annotated genes: positive regulation of macropinocytosis (2)
